# gamma-catenin-TCF7L2 complex (GO:0071665)

Organism: Homo sapiens
Source: miEAA, GO Annotations indirect mature

microRNAs (7):
hsa-miR-1-3p, hsa-miR-124-3p, hsa-miR-155-5p, hsa-miR-30a-5p, hsa-miR-30c-5p, hsa-miR-335-5p, hsa-miR-615-3p
